Organism: Homo sapiens
Source: Harmonizome dataset GO Biological Process Annotations 2023
Set type: biological process
Association: gene-biological process associations from curated gene annotations
Measurement: association by literature curation

Genes (4):
- TP53INP1 (tumor protein p53 inducible nuclear protein 1)
- CDKN1B (cyclin dependent kinase inhibitor 1B)
- CDKN2D (cyclin dependent kinase inhibitor 2D)
- SH3GLB1 (SH3 domain containing GRB2 like, endophilin B1)

Gene list: autophagic cell death
A form of programmed cell death that is accompanied by macroautophagy, which is characterized by the sequestration of cytoplasmic material within autophagosomes for bulk degradation by lysosomes. Autophagic cell death is characterized by lack of chromatin condensation, massive vacuolization of the cytoplasm, and accumulation of (double-membraned) autophagic vacuoles, with little or no uptake by phagocytic cells. (Gene Ontology, GO_0048102)
Link: http://amigo.geneontology.org/amigo/term/GO_0048102
